Relations of Homo sapiens ZNF385D in curated interaction databases, through Pathway Commons

ZNF385D interacts with RPL15 (IntAct/BioGRID) [PMID 30021884].